Set: SPI1
Species: Homo sapiens
Database: Harmonizome dataset Pathway Commons Protein-Protein Interactions
Description: Spi-1 proto-oncogene. This gene encodes an ETS-domain transcription factor that activates gene expression during myeloid and B-lymphoid cell development. The nuclear protein binds to a purine-rich sequence known as the PU-box found near the promoters of target genes, and regulates their expression in coordination with other transcription factors and cofactors. The protein can also regulate alternative splicing of target genes. Multiple transcript variants encoding different isoforms have been found for this gene. [provided by RefSeq, Jul 2008] (NCBI Entrez Gene Database, 6688)
Link: http://www.ncbi.nlm.nih.gov/gene/6688
Set type: interacting protein
Association: protein-protein associations from low-throughput or high-throughput protein-protein interaction data
Measurement: association by data aggregation

Genes (146):
ALYREF, ATF1, AZU1, BANF1, BCL6, CEBPA, CEBPB, CEBPD, CEBPE, CMSS1, CNBP, CREBBP, CREM, CSNK2A1, CTSG, DDX18, DNMT3A, DNMT3B, E2F1, E2F2, E2F3, ELF1, ERG, ETS1, ETS2,
ETV1, EWSR1, EXOSC1, EXOSC10, EXOSC2, EXOSC4, EXOSC5, EXOSC6, EXOSC8, EXOSC9, FOS, FTSJ3, FUS, GATA1, GATA2, GATA3, GFI1, H1-10, H1-5, H4C6, HDAC1, HDAC3, HMGB1, HNRNPA0, HNRNPA1,
HNRNPA2B1, HNRNPA3, HNRNPAB, HNRNPC, HNRNPD, HNRNPDL, HNRNPM, HNRNPU, HOXA10, HSPA8, IRF1, IRF4, IRF8, JUN, KAT6A, LIG3, LYZ, MAPK1, MAPK15, MAPK3, MAPK6, MAPK7, MAPK8, MECP2, MITF,
MNDA, MPG, MSH2, MTREX, NFATC1, NFKB1, NFYA, NONO, NUCLEOLIN, PARP1, PIP, PML, POLG, POLR1C, POLR2E, POLR3A, POLR3B, POLR3C, POLRMT, PRG2, PRKCD, PRKDC, RARA, RB1, RBM14,
RBM28, RBMX, RFC1, RFC2, RFC3, RFC4, RNASE3, RPA1, RPL22, RPL24, RPL31, RPL4, RPS10, RPS11, RPS15A, RPS24, RPS25, RPS3, RPS4X, RPS6, RPS7, RPS8, RPUSD3, RSL1D1, SIN3A,
SKI, SMARCAL1, SPIB, SRP14, SRP9, SSBP1, SSRP1, SUB1, TBP, TCEANC2, TFAM, TFDP1, TFDP2, TMX1, TOP1, UBA52, VAV1, XRCC1, XRCC5, XRCC6, YBX1
